# PMC5955399-oncotarget-09-23274-s008.xlsx-down In 0Bv0A-S0X9 Transcription Factor Binding Site P 5 7E-3

Organism: Homo sapiens
Source: Enrichr library Rummagene signatures
Set type: gene sets mined from supplementary tables of open-access papers
Resource: https://rummagene.com/

Labelled down (17):
SCD, KIF20B, PTMA, HMGB1, MLLT6, SLIT2, DHX40, G3BP2, TIA1, TNPO1, PTPN12, TOP2A, NASP, TOP1, DPYSL2, STC1, MAP4K4

Study: PMC5955399
